Organism: Bos taurus
Source: Gene Ontology annotations
Aspect: molecular function
Evidence codes: EXP inferred from experiment; IBA biological aspect of ancestor; IDA direct assay; IEA electronic annotation

Genes annotated directly (3):
- DBH: enables, IDA PMID:2620060; EXP PMID:4525162; IEA; IBA
- MOXD1 (monooxygenase DBH like 1): enables, IEA
- F1MV05: enables, IEA

GO term: dopamine beta-monooxygenase activity
Catalysis of the reaction: L-ascorbate + dopamine + O2 = (R)-noradrenaline + dehydroascorbate + H2O.
Identifier: GO:0004500
Synonyms: dopamine b-hydroxylase activity
Parent terms: is a oxidoreductase activity, acting on paired donors, with incorporation or reduction of molecular oxygen, reduced ascorbate as one donor, and incorporation of one atom of oxygen
